Organism: Mus musculus
Source: Gene Ontology annotations
Aspect: biological process
Evidence codes: IEA electronic annotation; IMP mutant phenotype; ISO sequence orthology

Genes annotated directly (8):
- Il23r (interleukin 23 receptor): acts upstream of or within, ISO | involved in, IEA; ISO
- Il12b (interleukin 12b): involved in, IEA; ISO
- Il23a (interleukin 23, alpha subunit p19): involved in, IEA; ISO
- Mir301 (microRNA 301): acts upstream of or within, IMP PMID:22517757
- Tyk2 (tyrosine kinase 2): involved in, IEA; ISO
- Stat3 (signal transducer and activator of transcription 3): involved in, ISO
- Il12rb1 (interleukin 12 receptor, beta 1): acts upstream of or within, ISO | involved in, ISO
- Jak2 (Janus kinase 2): acts upstream of or within, ISO | involved in, IEA; ISO

Complexes and other annotated entities (1):
- Interleukin-23-receptor complex: involved in, IEA

GO term: interleukin-23-mediated signaling pathway
The series of molecular signals initiated by interleukin-23 binding to its receptor on the surface of a target cell, and ending with the regulation of a downstream cellular process, e.g. transcription.
Identifier: GO:0038155
Synonyms: IL-23-mediated signaling pathway; interleukin-23-mediated signalling pathway
Parent terms: is a cytokine-mediated signaling pathway
